Organism: Rattus norvegicus
Source: miEAA, MirGeneDB node locus precursor

microRNAs (41):
- rno-mir-101a
- rno-mir-101b
- rno-mir-122
- rno-mir-126a
- rno-mir-132
- rno-mir-138-1
- rno-mir-138-2
- rno-mir-141
- rno-mir-143
- rno-mir-144
- rno-mir-145
- rno-mir-147
- rno-mir-155
- rno-mir-192
- rno-mir-193a
- rno-mir-193b
- rno-mir-194-1
- rno-mir-194-2
- rno-mir-200a
- rno-mir-200b
- rno-mir-200c
- rno-mir-202
- rno-mir-203a
- rno-mir-208a
- rno-mir-208b
- rno-mir-21
- rno-mir-212
- rno-mir-215
- rno-mir-216a
- rno-mir-216b
- rno-mir-22
- rno-mir-223
- rno-mir-338
- rno-mir-365
- rno-mir-429
- rno-mir-451
- rno-mir-455
- rno-mir-499
- rno-mir-551b
- rno-mir-802
- rno-mir-875

microRNA set: Vertebrata
